GO term: Notch signaling involved in heart development
Species: Homo sapiens
Database: Gene Ontology annotations
Description: The series of molecular signals initiated by binding of an extracellular ligand to a Notch receptor on the surface of the target cell and contributing to the progression of the heart over time.
Identifier: GO:0061314
Synonyms: Notch signalling involved in heart development
Parent terms: is a Notch signaling pathway; is a cell surface receptor signaling pathway involved in heart development
Aspect: biological process
Evidence codes: ISS sequence or structural similarity

Genes annotated directly (1):
- GALNT11 (polypeptide N-acetylgalactosaminyltransferase 11): involved in, ISS
